Organism: Homo sapiens
Source: miEAA, TransmiR Transcription factors precursor

microRNAs (33):
- hsa-mir-10393
- hsa-mir-10396a
- hsa-mir-1244-1
- hsa-mir-1248
- hsa-mir-1253
- hsa-mir-1304
- hsa-mir-137
- hsa-mir-1908
- hsa-mir-2682
- hsa-mir-3143
- hsa-mir-3175
- hsa-mir-3193
- hsa-mir-3198-2
- hsa-mir-3648-2
- hsa-mir-3675
- hsa-mir-4458
- hsa-mir-4485
- hsa-mir-4512
- hsa-mir-4521
- hsa-mir-4530
- hsa-mir-4638
- hsa-mir-5087
- hsa-mir-5188
- hsa-mir-5695
- hsa-mir-6077
- hsa-mir-609
- hsa-mir-612
- hsa-mir-619
- hsa-mir-6514
- hsa-mir-6731
- hsa-mir-6766
- hsa-mir-6779
- hsa-mir-7-3

microRNA set: SMARCB1
